Organism: Homo sapiens
Source: MSigDB 2026.2.Hs, GO biological process

Members (35):
ADM, AKR1C3, ARNT, BMP2, BMP5, BMP6, CLCN2, DAB2, DGKQ, DKK3, DUOX1, DUOX2, DUOXA1, DUOXA2, EGR1, FFAR3, GAL, GATA3, GNB3, H6PD, HIF1A, HPN, MC2R, NR5A2, PAX8,
POMC, POR, PRMT3, RDH10, REST, SLCO1C1, STC2, STUB1, TCF7L2, WNT4

Gene set: GOBP_REGULATION_OF_HORMONE_METABOLIC_PROCESS
regulation of hormone metabolic process
Exact source: GO:0032350
